Organism: Homo sapiens
Source: Enrichr library Rare Diseases GeneRIF ARCHS4 Predictions
Set type: genes associated with a disease
Resource: https://www.ncbi.nlm.nih.gov/gene/about-generif

Genes (200):
TACC1, QSOX2, RPS6KA3, TRRAP, TLN1, TRAPPC10, PKD1P1, PBX2, KDM2A, AKT1, PLCG1, MAN1A1, C6orf89, LARP1, TGOLN2, SEC16A, LDB1, ATXN1L, HAND2, MED13, ADAR, MED12, NOMO1, ARID1A, PDS5A,
CYP26B1, SRCAP, ZC3H11A, GLUD1, ANKRD52, ZSWIM8, DIAPH1, IGF2R, NUMA1, DSP, CARM1, OSBP, CD46, WNK1, TRIM25, PRPF8, ATXN2L, DVL3, ESYT2, CPT1A, XPOT, UBE3C, HIRA, INTS1, ERF,
RCOR1, RNF169, DDX17, INS, UBR3, EXOC7, SLK, FAM120A, RGS5, MOGS, CTDSP2, PHRF1, RAD23B, FAM168B, PRRC2A, HDLBP, UBP1, U2AF2, TCF20, IPO7, SLC7A1, TGFBR2, INPPL1, NUP153, EP400,
EIF2AK1, DDI2, ASXL1, ZFP91, ADIPOR2, MED13L, ZNF664, CIC, KHNYN, FBRS, VPS13D, TAOK2, TATDN2, AP2B1, EFR3A, PCNX3, UGGT1, HNRNPU, UBTF, CERS2, ISY1-RAB43, CLTC, MAP3K2, BAZ2A, SLC39A7,
NOP9, ARHGAP35, ANKHD1-EIF4EBP3, LRP5, TM9SF4, SRRM2, ANO6, UPF1, TMEM181, HDGF, SP1, TAB2, STAT5B, KDM5C, ZNF592, GATAD2A, SEL1L, ACIN1, CCAR2, NFE2L1, PICALM, LRPPRC, RP11-958N24.1, SUPT6H, LMNB1,
PRRC2B, MOB1B, SEPTIN9, NCOR2, DNM2, ATP11B, DDX42, ERO1B, ACTR2, TMEM131, USP7, INCENP, CANX, MINK1, AP1G1, HNRNPUL2-BSCL2, SCGN, ZDHHC5, HECTD1, CPD, SMG5, BAG6, STIM1, FAM222A, HNRNPUL1,
UHMK1, EIF4G1, STRN, GCN1, POLR2A, SF1, PTBP3, PFKFB2, DHX38, UBR4, ASXL2, WDR26, EIF4B, TRIP12, GSPT1, GANAB, RALGAPB, ARFGEF2, KDM3B, GPR107, CPSF7, MYH9, CTNND1, HUWE1, CNNM3,
MARK2, TM9SF3, SLC39A14, ITPR2, PRKCSH, CNOT1, BLTP2, ATRN, PHF2, HCFC1, PPP6R1, FUBP3, SETD1A, PCGF5, SNRNP200, SLC12A4, POM121, XPO7, MTPN, ZMIZ1, SPTBN1, USP24, RAVER1, TAF15, KHSRP

Gene set: Multiple endocrine neoplasia type 2B
